Organism: Homo sapiens
Source: Enrichr library Rummagene signatures
Set type: gene sets mined from supplementary tables of open-access papers
Resource: https://rummagene.com/

Labelled down (116):
- SEPTIN8 (septin 8)
- BMP6 (bone morphogenetic protein 6)
- SLC22A7 (solute carrier family 22 member 7)
- AQP2 (aquaporin 2)
- KCNJ12 (potassium inwardly rectifying channel subfamily J member 12)
- ADRB1 (adrenoceptor beta 1)
- TRAF1 (TNF receptor associated factor 1)
- CP (ceruloplasmin)
- OTUB2 (OTU deubiquitinase, ubiquitin aldehyde binding 2)
- AGFG2 (ArfGAP with FG repeats 2)
- PAPPA (pappalysin 1)
- EMC1 (ER membrane protein complex subunit 1)
- HCN4 (hyperpolarization activated cyclic nucleotide gated potassium channel 4)
- VANGL1 (VANGL planar cell polarity protein 1)
- IL2RB (interleukin 2 receptor subunit beta)
- SPRY4 (sprouty RTK signaling antagonist 4)
- DHDDS (dehydrodolichyl diphosphate synthase subunit)
- CDCP1 (CUB domain containing protein 1)
- CNNM2 (cyclin and CBS domain divalent metal cation transport mediator 2)
- GRIN3A (glutamate ionotropic receptor NMDA type subunit 3A)
- SEMA4C (semaphorin 4C)
- MFN2 (mitofusin 2)
- GRB10 (growth factor receptor bound protein 10)
- CCL22 (C-C motif chemokine ligand 22)
- PGR (progesterone receptor)
- RGS7BP (regulator of G protein signaling 7 binding protein)
- ODR4 (odr-4 GPCR localization factor homolog)
- SEMA6A (semaphorin 6A)
- SIGLECL1 (SIGLEC family like 1)
- CHD2 (chromodomain helicase DNA binding protein 2)
- SOCS3 (suppressor of cytokine signaling 3)
- PML (PML nuclear body scaffold)
- ICAM1 (intercellular adhesion molecule 1)
- STAT3 (signal transducer and activator of transcription 3)
- OXTR (oxytocin receptor)
- PDE4B (phosphodiesterase 4B)
- GALNT15 (polypeptide N-acetylgalactosaminyltransferase 15)
- SIGLEC24P (sialic acid binding Ig like lectin 24, pseudogene)
- CD244 (CD244 molecule)
- DLC1 (DLC1 Rho GTPase activating protein)
- BHLHE41 (basic helix-loop-helix family member e41)
- NEXMIF (neurite extension and migration factor)
- IFI44L (interferon induced protein 44 like)
- APOBR (apolipoprotein B receptor)
- TMTC1 (transmembrane O-mannosyltransferase targeting cadherins 1)
- RFLNB (refilin B)
- OAS3 (2'-5'-oligoadenylate synthetase 3)
- GYPE (glycophorin E (MNS blood group))
- KCNK3 (potassium two pore domain channel subfamily K member 3)
- USP32 (ubiquitin specific peptidase 32)
- KCNJ18 (potassium inwardly rectifying channel subfamily J member 18)
- SNX11 (sorting nexin 11)
- USP6 (ubiquitin specific peptidase 6)
- TNS1 (tensin 1)
- ANKDD1A (ankyrin repeat and death domain containing 1A)
- FSD1L (fibronectin type III and SPRY domain containing 1 like)
- SP100 (SP100 nuclear body protein)
- SLC11A1 (solute carrier family 11 member 1)
- GLIS3 (GLIS family zinc finger 3)
- ENTPD1 (ectonucleoside triphosphate diphosphohydrolase 1)
- CREB3L2 (cAMP responsive element binding protein 3 like 2)
- ST8SIA4 (ST8 alpha-N-acetyl-neuraminide alpha-2,8-sialyltransferase 4)
- PLEKHH2 (pleckstrin homology, MyTH4 and FERM domain containing H2)
- DIDO1 (death inducer-obliterator 1)
- CD44 (CD44 molecule (IN blood group))
- APOL6 (apolipoprotein L6)
- ACVRL1 (activin A receptor like type 1)
- DPYSL4 (dihydropyrimidinase like 4)
- AIFM2 (AIF family member 2, ferroptosis suppressor)
- CDK6 (cyclin dependent kinase 6)
- IPCEF1 (interaction protein for cytohesin exchange factors 1)
- KIF21A (kinesin family member 21A)
- AGPAT4 (1-acylglycerol-3-phosphate O-acyltransferase 4)
- SIDT1 (SID1 transmembrane family member 1)
- MAFG (MAF bZIP transcription factor G)
- GTPBP1 (GTP binding protein 1)
- KCND2 (potassium voltage-gated channel subfamily D member 2)
- STAB1 (stabilin 1)
- BCL2 (BCL2 apoptosis regulator)
- KSR1 (kinase suppressor of ras 1)
- IFIT2 (interferon induced protein with tetratricopeptide repeats 2)
- LYST (lysosomal trafficking regulator)
- SLC12A6 (solute carrier family 12 member 6)
- RDX (radixin)
- NLRP1 (NLR family pyrin domain containing 1)
- BATF2 (basic leucine zipper ATF-like transcription factor 2)
- ITGB3 (integrin subunit beta 3)
- ATXN1 (ataxin 1)
- IL18RAP (interleukin 18 receptor accessory protein)
- PRKACA (protein kinase cAMP-activated catalytic subunit alpha)
- CACNG4 (calcium voltage-gated channel auxiliary subunit gamma 4)
- SYNPO (synaptopodin)
- ADCY6 (adenylate cyclase 6)
- GYPA (glycophorin A (MNS blood group))
- SIGLEC1 (sialic acid binding Ig like lectin 1)
- FAM107A (family with sequence similarity 107 member A)
- TNFRSF1B (TNF receptor superfamily member 1B)
- UBE2L6 (ubiquitin conjugating enzyme E2 L6)
- RNF213 (ring finger protein 213)
- AGRN (agrin)
- OTUD7B (OTU deubiquitinase 7B)
- NPR1 (natriuretic peptide receptor 1)
- STC2 (stanniocalcin 2)
- DOCK5 (dedicator of cytokinesis 5)
- TPPP (tubulin polymerization promoting protein)
- CCND2 (cyclin D2)
- NFE2L1 (NFE2 like bZIP transcription factor 1)
- GPR55 (G protein-coupled receptor 55)
- ZZEF1 (zinc finger ZZ-type and EF-hand domain containing 1)
- SCN8A (sodium voltage-gated channel alpha subunit 8)
- LRCH2 (leucine rich repeats and calponin homology domain containing 2)
- GYPB (glycophorin B (MNS blood group))
- CCR6 (C-C motif chemokine receptor 6)
- GPR132 (G protein-coupled receptor 132)
- TNFRSF8 (TNF receptor superfamily member 8)
- MYADM (myeloid associated differentiation marker)

Gene set: PMC4274971-DataSheet11.XLS-Sheet1-Supplementary Data Sheet 11 Candidate Viral miRNA Targets Down-Regulated In EBV BL
Study: PMC4274971
